# Alcohol Abuse Or Dependence

Organism: Homo sapiens
Source: Harmonizome dataset DisGeNET Gene-Disease Associations
Set type: disease
Association: gene-disease associations curated from genetic association studies
Measurement: genetic association by data aggregation from genome-wide association and other genetic association studies

Genes (11):
ADH1B, HTR1B, WASF1, DRD3, GABRG2, DRD2, GAD1, BDNF, CCAR1, ALDH2, TRAM1L1

Link: https://www.disgenet.org/browser/0/1/0/C3699402
